# endopeptidase inhibitor activity

Organism: Rattus norvegicus
Source: Gene Ontology annotations
Aspect: molecular function
Evidence codes: IBA biological aspect of ancestor; IDA direct assay; IEA electronic annotation; ISO sequence orthology; NAS non-traceable author statement

Binds to and stops, prevents or reduces the activity of an endopeptidase.

Genes annotated directly (14):
- Reck (reversion-inducing-cysteine-rich protein with kazal motifs): enables, IEA; ISO
- Mup5 (major urinary protein 5): enables, NAS PMID:10833415
- Mup4l3 (major urinary protein 4 like 3): enables, NAS PMID:10833415
- Ahsg (alpha-2-HS-glycoprotein): enables, IBA
- Pcsk1n (proprotein convertase subtilisin/kexin type 1 inhibitor): enables, IDA PMID:10632593; IEA
- Serpina1 (serpin family A member 1): enables, IDA PMID:11917148
- LOC120102889 (major urinary protein-like): enables, NAS PMID:10833415
- Thbs1 (thrombospondin 1): enables, IEA; ISO
- Pzp2 (PZP alpha-2-macroglobulin like 2): enables, IEA; IBA; ISO
- LOC108352824 (SMR1 protein-like): enables, IBA
- Vcsa2 (variable coding sequence A2): enables, IBA
- Smr3b (submaxillary gland androgen regulated protein 3B): enables, IDA PMID:12835417; IBA
- A2m (alpha-2-macroglobulin): enables, IDA PMID:19240864; IEA; IBA; ISO
- Cstb (cystatin B): enables, IEA; ISO

Genes annotated directly: enables, IEA; IBA (4):
Mug1, Mug2, Mug5, Mug6

Genes annotated directly: enables, IEA (35):
- A2ml1 (alpha-2-macroglobulin-like 1)
- C3 (complement C3)
- C4a (complement C4A (Rodgers blood group))
- C4b (complement C4B)
- C5 (complement C5)
- C5l1 (complement C5 like 1)
- Cd109 (CD109 molecule)
- Col28a1 (collagen type XXVIII alpha 1 chain)
- Col6a3 (collagen type VI alpha 3 chain)
- Col7a1 (collagen type VII alpha 1 chain)
- Csta (cystatin A)
- Csta3 (cystatin A family member 3)
- Cstdc4 (cystatin domain containing 4)
- Fetub (fetuin B)
- Hrg (histidine-rich glycoprotein)
- Hrgl1 (histidine-rich glycoprotein like 1)
- LOC120095659 (stefin-2-like)
- Papln (papilin, proteoglycan-like sulfated glycoprotein)
- Psmf1 (proteasome inhibitor subunit 1)
- Spint1 (serine peptidase inhibitor, Kunitz type 1)
- Spint2 (serine peptidase inhibitor, Kunitz type, 2)
- Spint3 (serine peptidase inhibitor, Kunitz type, 3)
- Spint4 (serine peptidase inhibitor, Kunitz type 4)
- Spint5p (serine peptidase inhibitor, Kunitz type 5)
- Stfa2 (stefin A2)
- Stfa2l1 (stefin A2-like 1)
- Stfa2l2 (stefin A2-like 2)
- Stfa2l3 (stefin A2-like 3)
- Stfa3 (stefin A3)
- Stfa3l1 (stefin A3-like 1)
- Tfpi2 (tissue factor pathway inhibitor 2)
- Wfdc6a (WAP four-disulfide core domain 6A)
- Wfdc6b (WAP four-disulfide core domain 6B)
- Wfdc8 (WAP four-disulfide core domain 8)
- Wfikkn2 (WAP, follistatin/kazal, immunoglobulin, kunitz and netrin domain containing 2)

Genes annotated directly: enables, ISO (9):
- Cst3 (cystatin C)
- Furin (furin (paired basic amino acid cleaving enzyme))
- Oprpn (opiorphin prepropeptide)
- Pcsk5 (proprotein convertase subtilisin/kexin type 5)
- Serpine1 (serpin family E member 1)
- Serpinf2 (serpin family F member 2)
- Slpi (secretory leukocyte peptidase inhibitor)
- Uchl5 (ubiquitin C-terminal hydrolase L5)
- Usp14 (ubiquitin specific peptidase 14)

Further genes annotated to more specific terms (147):
Serpinb9d, Nol3, Spink1, Wfdc18, Igfbp7, Smoc1, Itih3, Birc6, Serpina7, Spink6, Serpina3l, Timp2, Serpinc1, Serpina1fl2, Rarres1, Cst11, Serpinb3a, Igfbpl1, Spink8, Naip6, Kng2, Crb2, Cst7, Serpina5, Fstl4,
Itih1, ENSRNOG00000063574, Fstl5, Serpine2, P22k15, Slco6d1, Wfdc10a, Cst13, Serpinb13, Bin1, Spink4, Agt, Slco6c1, Spink9, Serpina3c, Cast, Serpinb12, Kazald1, AABR07034632.1, Bst2, Serpina4, Naip5, Ambp, Serpina9, Spink1l,
Wfdc9, Timp3, Ltf, Spink2, Spink5, Cyssl1, Serpinb10, Wfdc5, Timp4, Serpini2, Lxn, Wfdc12, Smoc2, Serpinb6e, Cstdc2, LOC102547035, Prnp, Crim1, Serpinb1b, Serpinb7, Serpina6, RGD1559536, Wfdc15b, Pttg1, Serpina3n,
Anxa2, Serpina3a, Serpina1f, Xiap, Serpinb5, Kng2l1, Wfdc21, Serpinb6el1, Tmeff2, Eppin, Cyss, Serpine3, Andpro, Serpinb8, Serpinb11, Mansc4, Cstdc1, Serpina16, Serpinb1a, Arrb1, Serpina12, Mims1, Cst5, Capn2, Wfdc16,
Spink10, App, Csn2, Gapdh, Serpinb2, Serpina3j, Serping1, Wfdc3, ENSRNOG00000067520, Serpina3m, Cst9l, Slco5a1, Cst8, Cst12, Spock3, Cstl1, Serpinh1, Spink7, Serpinb6b, Serpind1, Ngf, Serpinf1, Itih2, Spink14, Spock2,
Wfikkn1, Serpinb6a, Serpinb3, Serpinb9, Kng1, Sorl1, Tfpi, Serpina11, Serpinb9b, Itih5, Serpini1, Aplp2, Timp1, Ngp, Slco6b1, Wfdc2, Itih6, Serpina10, Snca, Wap, Spock1, Cst6

Identifier: GO:0004866
Parent terms: is a peptidase inhibitor activity; is a endopeptidase regulator activity
Child terms with annotated genes: serine-type endopeptidase inhibitor activity (123); cysteine-type endopeptidase inhibitor activity (51); metalloendopeptidase inhibitor activity (13); aspartic-type endopeptidase inhibitor activity (6)
